Organism: Danio rerio
Source: FishEnrichr library Phenotype GeneRIF Predicted zscore
Set type: genes predicted for the term from their co-expression with genes already linked to it

Genes (89):
- adgra2 (adhesion G protein-coupled receptor A2)
- ahr2 (aryl hydrocarbon receptor 2)
- ak2 (adenylate kinase 2)
- apln (apelin)
- aqp1a.1 (aquaporin 1 (Colton blood group) a, tandem duplicate 1)
- barx1 (BARX homeobox 1)
- cap1 (cyclase associated actin cytoskeleton regulatory protein 1)
- ccdc80 (coiled-coil domain containing 80)
- cdh5 (cadherin 5)
- cebpa (CCAAT enhancer binding protein alpha)
- cnn2 (calponin 2)
- creb3l2 (cAMP responsive element binding protein 3 like 2)
- csf3a (colony stimulating factor 3 (granulocyte) a)
- csrnp1a (cysteine and serine rich nuclear protein 1a)
- csrp1a (cysteine and glycine rich protein 1a)
- ctsk (cathepsin K)
- dlx1a (distal-less homeobox 1a)
- dlx2a (distal-less homeobox 2a)
- dysf (dysferlin, limb girdle muscular dystrophy 2B (autosomal recessive))
- ednraa (endothelin receptor type Aa)
- egfl7 (EGF like domain multiple 7)
- enpp1 (ectonucleotide pyrophosphatase/phosphodiesterase 1)
- etsrp (ETS1-related protein)
- fam53b (family with sequence similarity 53 member B)
- fhl1b (four and a half LIM domains 1b)
- flt4 (fms related receptor tyrosine kinase 4)
- fn1b (fibronectin 1b)
- foxc1b (forkhead box C1b)
- fzd2 (frizzled class receptor 2)
- gata1a (GATA binding protein 1a)
- gfi1b (growth factor independent 1B transcriptional repressor)
- gna12a (G protein subunit alpha 12a)
- gpr84 (G protein-coupled receptor 84)
- hapln1a (hyaluronan and proteoglycan link protein 1a)
- havcr1 (hepatitis A virus cellular receptor 1)
- heg1 (heart development protein with EGF like domains 1)
- hes1 (hes family bHLH transcription factor 1)
- hey1 (hes related family bHLH transcription factor with YRPW motif 1)
- hspa12b (heat shock protein family A (Hsp70) member 12B)
- igf2b (insulin like growth factor 2b)
- il6st (interleukin 6 cytokine family signal transduce)
- itga2b (integrin subunit alpha 2b)
- jak2a (Janus kinase 2a)
- jdp2b (Jun dimerization protein 2b)
- kdrl (kinase insert domain receptor like)
- klf6a (KLF transcription factor 6a)
- lmo2 (LIM domain only 2 (rhombotin-like 1))
- lpp (LIM domain containing preferred translocation partner in lipoma)
- lyve1b (lymphatic vessel endothelial hyaluronic receptor 1b)
- lzts2a (leucine zipper, putative tumor suppressor 2a)
- mafba (MAF bZIP transcription factor Ba)
- mef2aa (myocyte enhancer factor 2aa)
- mfng (MFNG O-fucosylpeptide 3-beta-N-acetylglucosaminyltransferase)
- mmp14b (matrix metallopeptidase 14b (membrane-inserted))
- msna (moesin a)
- myb (MYB proto-oncogene, transcription factor)
- myh11a (myosin, heavy chain 11a, smooth muscle)
- npsn (nephrosin)
- nrarpa (NOTCH regulated ankyrin repeat protein a)
- p4ha2 (procollagen-proline, 2-oxoglutarate 4-dioxygenase (proline 4-hydroxylase), alpha polypeptide 2)
- pdgfrb (platelet-derived growth factor receptor, beta polypeptide)
- pitpnaa (phosphatidylinositol transfer protein, alpha a)
- pmaip1 (phorbol-12-myristate-13-acetate-induced protein 1)
- rab1ab (RAB1A, member RAS oncogene family b)
- rap1b (RAP1B, member of RAS oncogene family)
- rpl3 (ribosomal protein L3)
- runx1 (RUNX family transcription factor 1)
- serpine1 (serpin peptidase inhibitor, clade E (nexin, plasminogen activator inhibitor type 1), member 1)
- slc7a7 (solute carrier family 7 member 7)
- snx5 (sorting nexin 5)
- sox18 (SRY-box transcription factor 18)
- spns2 (SPNS lysolipid transporter 2, sphingosine-1-phosphate)
- spry4 (sprouty homolog 4 (Drosophila))
- srgap2 (SLIT-ROBO Rho GTPase activating protein 2)
- stab2 (stabilin 2)
- tal1 (T-cell acute lymphocytic leukemia 1)
- tbx2b (T-box transcription factor 2b)
- tgfb1a (transforming growth factor, beta 1a)
- tgfb1b (transforming growth factor, beta 1b)
- tie1 (tyrosine kinase with immunoglobulin-like and EGF-like domains 1)
- tmem88a (transmembrane protein 88 a)
- tnfb (tumor necrosis factor b (TNF superfamily, member 2))
- tnfrsf1a (tumor necrosis factor receptor superfamily, member 1a)
- tspan36 (tetraspanin 36)
- urp1 (urotensin-related peptide 1)
- usb1 (U6 snRNA biogenesis 1)
- vegfc (vascular endothelial growth factor c)
- zeb2a (zinc finger E-box binding homeobox 2a)
- zfpm1 (zinc finger protein, FOG family member 1)

Gene set: primitive hemopoiesis
